# Bernard-Soulier syndrome

Organism: Homo sapiens
Source: Orphanet rare diseases and associated genes

A rare, inherited platelet disorder characterized by mild to severe bleeding tendency , macrothrombocytopenia and absent ristocetin-induced platelet agglutination.

Associated genes (3):
- GP1BA (glycoprotein Ib platelet subunit alpha): disease-causing germline mutation(s), PMID:22886561
- GP1BB (glycoprotein Ib platelet subunit beta): disease-causing germline mutation(s), PMID:22886561
- GP9 (glycoprotein IX platelet): disease-causing germline mutation(s), PMID:22886561

Identifier: ORPHA:274
Parent terms: is a Isolated hereditary giant platelet disorder
